# negative regulation of Wnt signaling pathway

Organism: Drosophila melanogaster
Source: Gene Ontology annotations
Aspect: biological process
Evidence codes: IBA biological aspect of ancestor; IEA electronic annotation; IGI genetic interaction

Any process that stops, prevents, or reduces the frequency, rate or extent of the Wnt signaling pathway.

Genes annotated directly (4):
- crol (crooked legs): involved in, IGI with arm PMID:18614577; IGI with Axn PMID:18614577
- nkd (naked cuticle): involved in, IEA; IBA
- Apc (APC-like): involved in, IEA
- Apc2 (Adenomatous polyposis coli 2): involved in, IEA

Further genes annotated to more specific terms (44):
rept mir-311 SkpA SoxN Cow Roc1a otk mir-312 sgg CtBP Lmpt RanBP3 Rho1 gro Duba Sulf1 hpo Cdc16 Cul1 CG7094 nord HUWE1 CkIalpha lic Mmp2
phyl wts TER94 tum mir-313 nej aop Bili nmo pav Notum mir-8 mir-310 Sin3A dx slmb Axn pbl Coop

Identifier: GO:0030178
Synonyms: down regulation of frizzled signaling pathway; down regulation of Wnt receptor signaling pathway; down-regulation of frizzled signaling pathway; down-regulation of Wnt receptor signaling pathway; downregulation of frizzled signaling pathway; downregulation of Wnt receptor signaling pathway
Parent terms: is a negative regulation of signal transduction; is a regulation of Wnt signaling pathway
Regulates: negatively regulates Wnt signaling pathway
Child terms with annotated genes: negative regulation of canonical Wnt signaling pathway (47)
